GO term: TRAPPII protein complex
Species: Drosophila melanogaster
Database: Gene Ontology annotations
Description: A complex that mediates intra-Golgi traffic, Golgi exit, endosome-to-Golgi traffic, and the trafficking of autophagy proteins from Golgi to the phagophore assembly site. Binds to a component of the COPI coat. In yeast it includes the following subunits: Bet3 (as homodimer), Bet5, Tca17, Trs20, Trs23, Trs31, Trs33, Trs65, Trs120, Trs130. The whole complex is thought to dimerize with itself.
Identifier: GO:1990071
Parent terms: is a TRAPP complex; part of endosome; part of Golgi apparatus
Aspect: cellular component
Evidence codes: IBA biological aspect of ancestor; IDA direct assay; IEA electronic annotation; IPI physical interaction

Genes annotated directly (9):
- Bet3 (Blocked early in transport 3): part of, IDA PMID:29273580; IPI PMID:29273580
- Bet5 (Blocked early in transport 5): part of, IDA PMID:29273580; IPI PMID:29273580; IBA
- brun (brunelleschi): part of, IDA PMID:29273580; IPI PMID:29273580; IBA
- CG9067 (uncharacterized protein): part of, IDA PMID:29273580; IPI PMID:29273580; IBA
- SIDL (Shal Interactor of Di-Leucine Motif): part of, IDA PMID:29273580; IPI PMID:29273580; IEA; IBA
- Trs20 (TRAPP subunit 20): part of, IDA PMID:29273580; IPI PMID:29273580; IBA
- Trs23 (TRAPP subunit 23): part of, IDA PMID:29273580; IPI PMID:29273580
- Trs31 (TRAPP subunit 31): part of, IDA PMID:29273580; IPI PMID:29273580; IBA
- Trs33 (TRAPP subunit 33): part of, IDA PMID:29273580; IPI PMID:29273580
